# Disease R-HSA-1643685

Organism: Homo sapiens
Source: Enrichr library Reactome 2022
Set type: genes taking part in a curated pathway
Resource: https://reactome.org/download-data

Genes (1736):
AAAS, ABCA1, ABCA12, ABCA3, ABCA4, ABCB11, ABCB4, ABCB6, ABCC2, ABCC6, ABCC8, ABCC9, ABCD1, ABCD4, ABCG5, ABCG8, ABI1, ABI2, ABL1, ACACA, ACAN, ACE2, ACTG1, ACTR2, ACTR3,
ACY1, ADA, ADAM10, ADAM17, ADAMTS1, ADAMTS10, ADAMTS12, ADAMTS13, ADAMTS14, ADAMTS15, ADAMTS16, ADAMTS17, ADAMTS18, ADAMTS19, ADAMTS2, ADAMTS20, ADAMTS3, ADAMTS4, ADAMTS5, ADAMTS6, ADAMTS7, ADAMTS8, ADAMTS9, ADAMTSL1, ADAMTSL2,
ADAMTSL3, ADAMTSL4, ADAMTSL5, ADCY1, ADCY2, ADCY4, ADCY5, ADCY6, ADCY7, ADCY8, ADCY9, ADCYAP1, ADCYAP1R1, ADM, ADM2, ADORA2A, ADORA2B, ADRB1, ADRB2, ADRB3, AGGF1, AGK, AGRN, AGTRAP, AHCY,
AHCYL1, AKAP9, AKT1, AKT1S1, AKT2, AKT3, ALDOB, ALG1, ALG11, ALG12, ALG13, ALG14, ALG2, ALG3, ALG6, ALG8, ALG9, ALK, AMER1, AMN, ANAPC1, ANAPC10, ANAPC11, ANAPC15, ANAPC16,
ANAPC2, ANAPC4, ANAPC5, ANAPC7, ANTXR1, ANTXR2, AP1B1, AP1G1, AP1M1, AP1M2, AP1S1, AP1S2, AP1S3, AP2A1, AP2A2, AP2B1, AP2M1, AP2S1, AP3B1, APBB1IP, APH1A, APH1B, APOA1, APOBEC3G, APP,
APRT, ARAF, AREG, ARID4A, ARID4B, ARPC1A, ARPC1B, ARPC2, ARPC3, ARPC4-TTLL3, ARPC5, ARRB1, ARRB2, ARSB, ARTN, ATG14, ATG7, ATIC, ATM, ATP1A2, ATP1A3, ATP1A4, ATP1B1, ATP1B2, ATP1B3,
ATP6V1H, ATRIP, ATRX, AVPR1A, AVPR1B, AVPR2, AXIN1, B2M, B3GALT6, B3GAT3, B3GLCT, B4GALT1, B4GALT7, B4GAT1, BAD, BAG4, BAIAP2, BANF1, BARD1, BCAN, BCL11A, BCL2A1, BCL2L1, BCL2L11, BECN1,
BGN, BIN2, BIRC6, BLM, BLNK, BLOC1S6, BRAF, BRCA1, BRCA2, BRD4, BRIP1, BRK1, BRMS1L, BSG, BTC, BTK, BTRC, C1GALT1, C1GALT1C1, C1QBP, C1QTNF1, C3, C3AR1, CALCA, CALCB,
CALCR, CALCRL, CALM1, CALR, CAMK2A, CAMK2B, CAMK2D, CAMK2G, CAMK4, CANX, CAPN1, CAPN2, CAPNS1, CAPNS2, CARS1, CASP1, CASP8, CASP9, CAV1, CBL, CBLIF, CBLL1, CBX1, CCNC, CCND1,
CCND2, CCND3, CCNE1, CCNE2, CCNH, CCNK, CCNT1, CCNT2, CCR5, CD163, CD19, CD247, CD28, CD320, CD36, CD4, CD46, CD79A, CD79B, CD80, CD86, CD8B, CD9, CDC16, CDC23,
CDC25A, CDC25B, CDC25C, CDC26, CDC27, CDC37, CDC42, CDK2, CDK4, CDK5, CDK5R1, CDK6, CDK7, CDK8, CDK9, CDKN1A, CDKN1B, CDKN1C, CDKN2A, CEBPB, CEBPD, CEP43, CFP, CFTR, CHD3,
CHD4, CHGA, CHMP1A, CHMP2A, CHMP2B, CHMP4B, CHMP4C, CHMP5, CHMP6, CHMP7, CHST14, CHST3, CHST6, CHSY1, CHUK, CHURC1-FNTB, CLCN6, CLSTN1, CLTA, CLTC, CNBP, CNKSR1, CNKSR2, CNTRL, COMT,
CORO1A, CP, CPAMD8, CPSF4, CPSF6, CRB3, CRBN, CREB1, CREBBP, CRH, CRHR1, CRHR2, CRK, CSF2RA, CSF2RB, CSK, CSNK1A1, CSPG4, CSPG5, CTBP1, CTBP2, CTDP1, CTNNB1, CTSA, CTSG,
CTSL, CUBN, CUL1, CUL3, CUL5, CUX1, CXCR4, CYBA, CYFIP1, CYFIP2, CYP11A1, CYP11B1, CYP11B2, CYP17A1, CYP19A1, CYP1B1, CYP21A2, CYP24A1, CYP26B1, CYP26C1, CYP27A1, CYP27B1, CYP2R1, CYP2U1, CYP4F22,
CYP7B1, CYSLTR1, CYSLTR2, DAD1, DAG1, DAXX, DCN, DCTN1, DCXR, DDOST, DDX20, DDX5, DERL1, DERL2, DERL3, DHDDS, DHH, DKK1, DKK2, DKK4, DLL1, DLL4, DNA2, DNAJC3, DNMT1,
DNMT3A, DNMT3B, DOCK1, DOCK2, DOLK, DPAGT1, DPEP1, DPEP2, DPEP3, DPM1, DPM2, DPM3, DRD1, DRD5, DUSP10, DUSP16, DUSP6, DUSP7, DUSP8, DUSP9, DUT, DVL2, DVL3, DYNC1H1, DYNC1I1,
DYNC1I2, DYNC1LI1, DYNC1LI2, DYNLL1, DYNLL2, E2F1, E2F2, E2F3, EDEM2, EED, EEF1G, EEF2, EGF, EGFL7, EGFR, EIF2AK2, EIF2AK3, ELL, ELMO1, ELMO2, ELOA, ELOA2, ELOB, ELOC, EML4,
ENO1, ENTPD1, ENTPD5, EP300, EPGN, EPS15, ERBB2, ERBB3, ERBB4, ERBIN, ERC2, ERCC2, ERCC3, EREG, ERLEC1, ERLIN1, ERLIN2, ESR1, ESR2, ESRP1, ETV6, EXO1, EXT1, EZH2, F12,
F8, F9, FADD, FAM110A, FAM114A2, FAM131B, FASLG, FAU, FBXW7, FCGR1A, FCGR2A, FDX1, FDX2, FDXR, FEN1, FGA, FGB, FGF1, FGF10, FGF13, FGF16, FGF17, FGF18, FGF19, FGF20,
FGF22, FGF23, FGF3, FGF4, FGF5, FGF6, FGF7, FGF8, FGF9, FGFR1, FGFR1OP2, FGFR2, FGFR3, FGFR4, FGG, FGR, FIP1L1, FKBP1A, FKBP4, FLT3, FLT3LG, FMO3, FMOD, FN1, FNTA,
FOXO1, FOXO3, FOXO4, FOXO6, FRS2, FRS3, FSHB, FSHR, FURIN, FUT8, FXR1, FXYD1, FXYD2, FXYD3, FXYD4, FXYD6-FXYD2, FXYD7, FYN, FZD4, FZD6, FZD7, FZD8, FZR1, G3BP1, G3BP2,
G6PC1, G6PC3, GAA, GAB2, GALE, GALK1, GALNS, GALNT1, GALNT12, GALNT3, GALT, GANAB, GATAD2A, GATAD2B, GATD3, GBE1, GCC2, GCG, GCLC, GCLM, GEMIN2, GEMIN4, GEMIN5, GEMIN6, GEMIN7,
GEMIN8, GFPT1, GGCX, GGT1, GGT5, GHRH, GHRHR, GIPR, GJA1, GLB1, GLP1R, GLP2R, GNAI1, GNAI2, GNAI3, GNAS, GNAT3, GNAZ, GNB1, GNB2, GNB3, GNB4, GNB5, GNE, GNG10,
GNG11, GNG12, GNG13, GNG2, GNG3, GNG4, GNG5, GNG7, GNG8, GNGT1, GNGT2, GNL3, GNS, GOLGA2, GOLGA4, GOLGA7, GOLGB1, GP1BA, GP5, GP9, GPBAR1, GPC1, GPC2, GPC3, GPC4,
GPC5, GPC6, GPHA2, GPHB5, GPR15, GPR150, GPR176, GPR20, GPR25, GPR27, GPR32, GPR39, GPR45, GPR83, GPR84, GPS2, GRB2, GRSF1, GSDMD, GSDME, GSK3A, GSK3B, GTF2A1, GTF2A2, GTF2B,
GTF2E1, GTF2E2, GTF2F1, GTF2F2, GTF2H1, GTF2H2, GTF2H3, GTF2H4, GTF2H5, GUCY2C, GUSB, GYG1, GYG2, GYS1, GYS2, H2AB1, H2AC1, H2AC11, H2AC12, H2AC14, H2AC19, H2AC20, H2AC21, H2AC25, H2AC4,
H2AC6, H2AC7, H2AJ, H2AX, H2AZ1, H2AZ2, H2BC1, H2BC11, H2BC12, H2BC12L, H2BC13, H2BC14, H2BC15, H2BC17, H2BC18, H2BC21, H2BC26, H2BC3, H2BC4, H2BC5, H2BC9, H3-3B, H3C13, H3C7, H4C15,
HAVCR1, HBEGF, HCK, HDAC1, HDAC10, HDAC11, HDAC2, HDAC3, HDAC4, HDAC5, HDAC6, HDAC7, HDAC8, HDAC9, HEPH, HES5, HEXA, HEXB, HEY1, HEY2, HEYL, HGS, HGSNAT, HHAT, HIP1,
HLA-A, HLA-B, HLA-C, HLA-E, HLA-F, HLA-G, HLCS, HMG20B, HMGA1, HMGB1, HMOX1, HNRNPK, HOXC13, HPRT1, HRAS, HRH2, HSD17B4, HSP90AA1, HSP90AB1, HSPA1A, HSPG2, HTR4, HTR6, HTR7, HUS1,
IAPP, ICOS, IDH1, IDS, IDUA, IFIH1, IFNA1, IFNA10, IFNA14, IFNA16, IFNA17, IFNA2, IFNA21, IFNA4, IFNA5, IFNA6, IFNA7, IFNA8, IFNAR1, IFNAR2, IFNB1, IFNGR1, IFNGR2, IGLL5, IHH,
IKBKB, IKBKE, IKBKG, IL10, IL17F, IL17RA, IL17RC, IL18, IL1A, IL1B, IL1R1, IL6, IL6R, IMPDH2, INSL3, IPO5, IQGAP1, IRAK1, IRAK2, IRAK4, IRF3, IRF7, IRS1, IRS2, ISCU,
ISG15, ITGA2B, ITGA4, ITGB1, ITGB3, ITPR1, ITPR2, ITPR3, JAG1, JAG2, JAK1, JAK2, JAK3, JUN, KANK1, KAT2A, KAT2B, KAT5, KCNH8, KCNJ11, KDM1A, KDM7A, KDR, KEAP1, KERA,
KHK, KIAA1549, KIF5B, KIT, KITLG, KL, KLB, KLC1, KLKB1, KPNA1, KPNA2, KPNA3, KPNA4, KPNA5, KPNA7, KPNB1, KREMEN1, KREMEN2, KSR1, KSR2, LARGE1, LARP1, LCK, LCT, LFNG,
LHB, LHCGR, LIG4, LMBRD1, LMNA, LMNB1, LMO7, LOC124904439, LOC124905743, LONP1, LRAT, LRIG1, LRP5, LRP6, LRRFIP1, LTF, LUM, LY96, LYN, MAGT1, MAML1, MAML2, MAML3, MAMLD1, MAN1B1,
MAN2A1, MAOA, MAP1LC3B, MAP2K1, MAP2K2, MAP2K3, MAP2K4, MAP2K6, MAP2K7, MAP3K11, MAP3K7, MAP4K2, MAP4K5, MAPK1, MAPK14, MAPK3, MAPK8, MAPKAP1, MARK3, MASP1, MASP2, MAT1A, MAVS, MBL2, MC1R,
MC2R, MC3R, MC4R, MC5R, MCCC1, MCCC2, MDM2, MECP2, MEFV, MGAT4A, MGAT4B, MGAT4C, MGAT5, MIB1, MIB2, MLH1, MLST8, MMAB, MMACHC, MMADHC, MMUT, MNAT1, MOGAT1, MOGAT2, MOGS,
MPDU1, MPRIP, MRAS, MRC1, MRE11, MRPL13, MSH2, MSH3, MSH6, MSN, MTA1, MTA2, MTA3, MTOR, MTR, MTRR, MUC1, MUC12, MUC13, MUC15, MUC16, MUC17, MUC19, MUC2, MUC20,
MUC21, MUC3B, MUC4, MUC5AC, MUC5B, MUC6, MUC7, MUCL1, MUTYH, MVB12A, MVB12B, MYC, MYD88, MYH2, MYH9, MYO10, MYO18A, MYO1E, MYO5A, MYO9B, NAGLU, NANOS2, NAPEPLD, NCAN, NCBP1,
NCBP2, NCK1, NCKAP1, NCKAP1L, NCKIPSD, NCOR1, NCOR2, NCSTN, NDC1, NDUFA2, NEDD4L, NEIL1, NEIL3, NELFA, NELFB, NELFCD, NELFE, NEURL1, NEURL1B, NF1, NFE2L2, NFKB1, NFKB2, NFKBIA, NHERF4,
NHLRC1, NLRP12, NLRP3, NMT1, NMT2, NOD1, NOD2, NOTCH1, NOTCH2, NOTCH3, NOTCH4, NOX1, NOX4, NOXA1, NOXO1, NPM1, NPS, NPSR1, NR3C1, NR4A1, NRAS, NRG1, NRG2, NRG3, NRG4,
NRP1, NT5E, NTHL1, NUP107, NUP133, NUP153, NUP155, NUP160, NUP188, NUP205, NUP210, NUP214, NUP35, NUP37, NUP42, NUP43, NUP50, NUP54, NUP58, NUP62, NUP85, NUP88, NUP93, NUP98, NUS1,
OGG1, OGN, OMD, OPLAH, OPN1LW, OPN1MW3, OPN1SW, OS9, P2RX4, P2RX7, PABPN1, PACS1, PAH, PALB2, PALS1, PAPSS1, PAPSS2, PARP1, PARP10, PARP14, PARP16, PARP4, PARP6, PARP8, PARP9,
PATJ, PBRM1, PCCA, PCCB, PCSK1, PCSK2, PDCD1, PDCD6IP, PDGFA, PDGFB, PDGFRA, PDGFRB, PDPK1, PEBP1, PGK1, PGM1, PHB1, PHF21A, PIGU, PIK3AP1, PIK3C3, PIK3CA, PIK3CB, PIK3R1, PIK3R2,
PIK3R3, PIK3R4, PKN2, PLCG1, PLCG2, PLK2, PMEL, PML, PMM2, PMS2, POLA1, POLA2, POLR1A, POLR1B, POLR2A, POLR2B, POLR2C, POLR2D, POLR2E, POLR2F, POLR2G, POLR2H, POLR2I, POLR2J, POLR2K,
POLR2L, POM121, POM121C, POMC, POMGNT1, POMT1, POMT2, PORCN, POTEF, PPAN-P2RY11, PPFIBP1, PPIA, PPM1B, PPP1CB, PPP1CC, PPP1R3C, PPP2CA, PPP2CB, PPP2R1A, PPP2R1B, PPP2R5A, PPP2R5B, PPP2R5C, PPP2R5D, PPP2R5E,
PPY, PRDX1, PRDX2, PRELP, PRIM1, PRIM2, PRKACB, PRKACG, PRKAR1A, PRKAR1B, PRKAR2A, PRKAR2B, PRKCA, PRKCSH, PRKX, PRMT1, PRNP, PROC, PRR5, PSEN1, PSEN2, PSENEN, PSIP1, PSMA1, PSMA2,
PSMA3, PSMA4, PSMA5, PSMA6, PSMA7, PSMA8, PSMB1, PSMB10, PSMB11, PSMB2, PSMB3, PSMB4, PSMB5, PSMB6, PSMB7, PSMB8, PSMB9, PSMC1, PSMC2, PSMC3, PSMC4, PSMC5, PSMC6, PSMD10, PSMD11,
PSMD12, PSMD13, PSMD14, PSMD2, PSMD3, PSMD4, PSMD5, PSMD6, PSMD7, PSMD8, PSMD9, PSME1, PSME2, PSME3, PSME4, PSMF1, PSTPIP1, PTEN, PTGDR, PTGER2, PTGER4, PTGES3, PTGIR, PTH1R, PTH2,
PTH2R, PTHLH, PTK2, PTPN11, PTPN12, PTPN6, PTRH2, PYCARD, QKI, RAB5A, RAB7A, RAC2, RAD17, RAD50, RAD51, RAD51AP1, RAD51B, RAD51C, RAD51D, RAD9A, RAD9B, RAMP1, RAMP2, RAMP3, RAN,
RANBP1, RANBP2, RANGAP1, RAP1A, RAP1B, RB1, RBBP4, RBBP7, RBBP8, RBP1, RBP4, RBPJ, RBX1, RCC1, RCOR1, RDH12, RDH5, RELA, REST, REXO2, RFC2, RFC3, RFC4, RFC5, RFT1,
RHAG, RHBDF2, RHNO1, RHOG, RICTOR, RIGI, RIPK1, RIPK2, RLBP1, RLN2, RLN3, RMI1, RMI2, RNASE1, RNASE3, RNASE7, RNASEH2A, RNF103-CHMP3, RNF135, RNF185, RNF213, RNF43, RNF5, RNGTT, RNMT,
ROCK1, ROCK2, RPA3, RPIA, RPL10A, RPL10L, RPL11, RPL12, RPL13A, RPL14, RPL15, RPL18, RPL18A, RPL19, RPL21, RPL22, RPL22L1, RPL23, RPL23A, RPL26, RPL26L1, RPL27, RPL27A, RPL28, RPL29,
RPL3, RPL30, RPL31, RPL32, RPL34, RPL35, RPL35A, RPL36, RPL36A, RPL36AL, RPL37, RPL37A, RPL38, RPL39, RPL39L, RPL3L, RPL4, RPL41, RPL5, RPL6, RPL7, RPL7A, RPL8, RPL9, RPLP0,
RPLP1, RPLP2, RPN1, RPN2, RPS10, RPS11, RPS12, RPS13, RPS14, RPS15, RPS15A, RPS16, RPS17, RPS19, RPS2, RPS20, RPS21, RPS23, RPS24, RPS25, RPS27, RPS27A, RPS27L, RPS28, RPS29,
RPS3, RPS3A, RPS4X, RPS4Y1, RPS4Y2, RPS5, RPS6, RPS6KB2, RPS7, RPS8, RPS9, RPSA, RRAD, RRBP1, RRM1, RSL24D1, RXFP1, RXFP2, S100A1, S100A8, S100A9, S1PR1, SAP18, SAP30, SAP30L,
SAR1B, SBSPON, SCT, SCTR, SDC1, SDC2, SDC3, SDC4, SEC13, SEC23A, SEC24A, SEC24B, SEC24C, SEC24D, SEC31A, SEH1L, SEL1L, SEM1, SEMA5A, SEMA5B, SERPINA2, SERPING1, SFTPA1, SFTPA2, SFTPB,
SFTPC, SFTPD, SGIP1, SGSH, SH3GL1, SH3GL2, SH3GL3, SH3KBP1, SHC1, SHH, SHOC2, SIGMAR1, SIKE1, SIN3A, SKP1, SKP2, SLC11A2, SLC12A1, SLC12A3, SLC12A6, SLC16A1, SLC17A5, SLC17A8, SLC1A1, SLC1A3,
SLC20A2, SLC22A12, SLC22A5, SLC24A1, SLC24A4, SLC24A5, SLC25A4, SLC25A5, SLC25A6, SLC26A2, SLC26A3, SLC26A4, SLC27A4, SLC29A3, SLC2A1, SLC2A10, SLC2A2, SLC2A9, SLC33A1, SLC34A1, SLC34A2, SLC34A3, SLC35A1, SLC35A2, SLC35A3,
SLC35C1, SLC35D1, SLC36A2, SLC37A4, SLC39A4, SLC3A1, SLC3A2, SLC40A1, SLC4A1, SLC4A4, SLC5A1, SLC5A2, SLC5A5, SLC5A7, SLC67A1, SLC6A14, SLC6A18, SLC6A19, SLC6A2, SLC6A20, SLC6A3, SLC6A5, SLC7A7, SLC7A9, SLC9A7,
SLC9A9, SLCO1B1, SLCO1B3, SLCO2A1, SLPI, SMAD2, SMAD3, SMAD4, SMN1, SNAP25, SND1, SNF8, SNRPB, SNRPD2, SNRPD3, SNRPE, SNRPF, SNRPG, SNW1, SOS1, SP8, SPAM1, SPON1, SPON2, SPRED1,
SPRED2, SPRED3, SPTBN1, SQSTM1, SRC, SRD5A3, SRPK1, SRPK2, SSRP1, ST3GAL1, ST3GAL2, ST3GAL3, ST3GAL4, ST6GAL1, ST6GALNAC2, ST6GALNAC3, ST6GALNAC4, STAM, STAM2, STAT1, STAT2, STAT3, STAT5A, STAT5B, STING1,
STRA6, STRN, STT3A, STX1A, STX1B, SUDS3, SUGT1, SUMO1, SUPT16H, SUPT4H1, SUPT5H, SUZ12, SV2A, SV2B, SV2C, SYK, SYT1, SYT2, SYVN1, TAAR1, TAAR5, TAAR6, TAAR8, TAAR9, TAB1,
TAB2, TAB3, TAC4, TAF1, TAF10, TAF11, TAF12, TAF13, TAF15, TAF1L, TAF2, TAF3, TAF4, TAF5, TAF6, TAF7, TAF7L, TAF9, TAF9B, TALDO1, TANK, TARBP1, TARP, TBK1, TBL1X,
TBL1XR1, TBP, TBXAS1, TCEA1, TCF7L2, TCN2, TENT4A, TFDP1, TFDP2, TFG, TGFA, TGFB1, TGFBR1, TGFBR2, THBS1, THBS2, THSD1, THSD4, THSD7A, THSD7B, TICAM1, TIRAP, TJP1, TKFC, TLN1,
TLR1, TLR10, TLR2, TLR3, TLR4, TLR5, TLR6, TLR7, TLR8, TLR9, TMPRSS2, TNKS, TNKS2, TOMM70, TOP3A, TOPBP1, TP53, TPM3, TPM4, TPMT, TPR, TPST1, TPST2, TRADD, TRAF3,
TRAF6, TRAK1, TRAT1, TRIM24, TRIM25, TRIM27, TRIM28, TRIM4, TRIP11, TRMU, TSC2, TSG101, TSHB, TSHR, TTF2, TTR, TUBB, TUFM, TUSC3, TXN2, TXNIP, TXNRD1, TYK2, UBA52, UBAP1,
UBB, UBC, UBE2C, UBE2D1, UBE2E1, UBE2I, UBE2N, UBE2S, UBE2V1, UCN3, UGT1A1, UGT1A4, UNC93B1, USH2A, UVRAG, VAMP1, VAMP2, VAV1, VAV2, VAV3, VCAN, VCL, VCP, VEGFA, VHL,
VIPR1, VIPR2, VPS11, VPS16, VPS18, VPS25, VPS28, VPS33A, VPS33B, VPS36, VPS37A, VPS37B, VPS37C, VPS37D, VPS39, VPS41, VPS45, VPS4A, VPS4B, VTA1, VWF, WAS, WASF1, WASF2, WASF3,
WASL, WDCP, WDR48, WIPF1, WIPF2, WIPF3, WNT3A, WNT5A, WRN, XK, XPO1, XRCC2, XRCC4, XRCC5, XRCC6, YES1, YWHAB, YWHAE, YWHAG, YWHAH, YWHAQ, YWHAZ, ZBP1, ZC3HAV1, ZC3HC1,
ZCRB1, ZDHHC11, ZDHHC2, ZDHHC20, ZDHHC3, ZDHHC5, ZDHHC8, ZDHHC9, ZFYVE9, ZMYM2, ZNF160
